Relations of Homo sapiens ZNF69 in curated interaction databases, through Pathway Commons

ZNF69 interacts with ALDH1A2 (BioGRID) [PMID 33961781]; CFTR (IntAct) [PMID 35156780]; DPP9 (BioGRID) [PMID 33961781]; FAM124B (IntAct/BioGRID) [PMID 32296183]; FRS3 (IntAct/BioGRID) [PMID 32296183]; GTPBP3 (IntAct/BioGRID) [PMID 32296183]; KATNAL1 (IntAct/BioGRID) [PMID 25416956, 32296183]; KRT31 (IntAct/BioGRID) [PMID 25416956, 32296183]; LMNA (BioGRID) [PMID 24623722]; LMO3 (IntAct/BioGRID) [PMID 32296183]; MEOX2 (BioGRID) [PMID 32296183]; P4HB (IntAct/BioGRID) [PMID 32296183]; SMARCD1 (IntAct/BioGRID) [PMID 32296183]; TRIM37 (BioGRID) [PMID 32908313]; ZNF417 (IntAct/BioGRID) [PMID 32296183]; ZNF763 (BioGRID) [PMID 33961781].